Organism: Caenorhabditis elegans
Source: Gene Ontology annotations
Aspect: biological process
Evidence codes: IBA biological aspect of ancestor; IEA electronic annotation

Genes annotated directly (1):
- git-1 (Arf-GAP domain-containing protein): involved in, IEA; IBA

Genes annotated directly: involved in, IBA (10):
ceh-100 sem-2 vab-3 ceh-2 sox-3 sox-2 ceh-5 eyg-1 unc-62 ceh-99

GO term: brain development
The process whose specific outcome is the progression of the brain over time, from its formation to the mature structure. Brain development begins with patterning events in the neural tube and ends with the mature structure that is the center of thought and emotion. The brain is responsible for the coordination and control of bodily activities and the interpretation of information from the senses (sight, hearing, smell, etc.).
Identifier: GO:0007420
Parent terms: is a animal organ development; part of central nervous system development; part of head development
